phosphate ion transport
Drosophila melanogaster, Gene Ontology annotations

The directed movement of phosphate ions into, out of or within a cell, or between cells, by means of some agent such as a transporter or pore.

Identifier: GO:0006817
Parent terms: is a inorganic anion transport
Child terms with annotated genes: phosphate ion transmembrane transport (15); sodium-dependent phosphate transport (2)
Aspect: biological process
Evidence codes: IEA electronic annotation; IMP mutant phenotype

Genes annotated directly (2):
- MFS10 (Major Facilitator Superfamily Transporter 10): involved in, IMP PMID:37138087
- NaPi-III (Na[+]-dependent inorganic phosphate cotransporter type III): involved in, IEA

Further genes annotated to more specific terms (15):
- CG16736 (uncharacterized protein)
- CG6893 (uncharacterized protein)
- Dic3 (Dicarboxylate carrier 3)
- NaPi-T (Na[+]-dependent inorganic phosphate cotransporter)
- Mpcp1 (Mitochondrial phosphate carrier protein 1)
- CG2901 (uncharacterized protein)
- Dic1 (Dicarboxylate carrier 1)
- Mpcp2 (Mitochondrial phosphate carrier protein 2)
- Dic2 (Dicarboxylate carrier 2)
- Picot (picot)
- CG7536 (uncharacterized protein)
- PXo (P[[i]]-sensitive XPR1 orthologue)
- CG10481 (uncharacterized protein)
- dmGlut (Dietary and metabolic glutamate transporter)
- Dic4 (Dicarboxylate carrier 4)
